Organism: Homo sapiens
Source: Harmonizome dataset GeneRIF Biological Term Annotations
Set type: biological term
Association: gene-biological term associations from literature-supported statements describing functions of genes
Measurement: association by literature curation

Genes (91):
EGFR SIRT1 NES JUN IAPP F11 SSTR2 PLA2G2A SP7 CEP192 BCR HAP1 APOBEC3G POLG SSTR1 NME1 HRAS RNASET2 SRGN TNFSF13B HRG FMR1 ATP7A LOC643387 HRH3
FGFR1 F12 BCL2 LOXL1 GZMB HLA-C F8 PIK3CA TOP2A APOE AGER CLN6 TYRP1 THBS1 FTH1 XBP1 TGM2 NOTCH3 SSTR5 TTR ELN UCHL1 ESR1 GATA1 TFPI
ADRA2B UTS2 FTL BRAF MMP12 KRAS PTN SNCA CCL11 IL2 HPCAL1 GPC3 TFE3 GRB2 CRKL AGT CCL26 CPAP CBL LRP1 PCM1 PDPN NEK2 POMC CCL24
MC1R ITGB3 HOOK3 NFATC1 FBN1 TP53 CTNND1 HDAC11 CD58 VEGFA DNM1 S100A1 TARDBP TYR ASIP MEN1

Gene list: material
